NR1H2 & NR1H3 Regulate Gene Expression Linked To Lipogenesis
Homo sapiens, Enrichr library Reactome Pathways 2024

Set type: genes taking part in a curated pathway
Resource: https://reactome.org/download-data

Genes (9):
- RXRA (retinoid X receptor alpha)
- SCD (stearoyl-CoA desaturase)
- ANGPTL3 (angiopoietin like 3)
- NRIP1 (nuclear receptor interacting protein 1)
- NR1H2 (nuclear receptor subfamily 1 group H member 2)
- RXRB (retinoid X receptor beta)
- SREBF1 (sterol regulatory element binding transcription factor 1)
- FASN (fatty acid synthase)
- NR1H3 (nuclear receptor subfamily 1 group H member 3)
